Organism: Homo sapiens
Source: Gene Ontology annotations
Aspect: biological process
Evidence codes: IBA biological aspect of ancestor; IDA direct assay

Genes annotated directly (1):
- SLC5A8 (solute carrier family 5 member 8): involved in, IDA PMID:14966140; IDA PMID:15090606; IDA PMID:16729224; IDA PMID:17526579; 1 more

GO term: propanoate transmembrane transport
The directed movement of propionate into, out of or within a cell, or between cells, by means of some agent such as a transporter or pore.
Identifier: GO:0015730
Synonyms: propionate transport
Parent terms: is a short-chain fatty acid transmembrane transport
